Organism: Homo sapiens
Source: Enrichr library Rummagene signatures
Set type: gene sets mined from supplementary tables of open-access papers
Resource: https://rummagene.com/

Labelled down (97):
- ADORA1 (adenosine A1 receptor)
- AMPD2 (adenosine monophosphate deaminase 2)
- ANAPC13 (anaphase promoting complex subunit 13)
- APOL1 (apolipoprotein L1)
- APOL2 (apolipoprotein L2)
- APOL3 (apolipoprotein L3)
- APOL4 (apolipoprotein L4)
- ARHGEF10L (Rho guanine nucleotide exchange factor 10 like)
- ARSI (arylsulfatase family member I)
- BIRC3 (baculoviral IAP repeat containing 3)
- CASP8 (caspase 8)
- CCDC9B (coiled-coil domain containing 9B)
- CFLAR (CASP8 and FADD like apoptosis regulator)
- CHCHD4 (coiled-coil-helix-coiled-coil-helix domain containing 4)
- CLMP (CXADR like cell adhesion molecule)
- CLPP (caseinolytic mitochondrial matrix peptidase proteolytic subunit)
- CNIH3 (cornichon family AMPA receptor auxiliary protein 3)
- CNRIP1 (cannabinoid receptor interacting protein 1)
- COPS7B (COP9 signalosome subunit 7B)
- CPNE2 (copine 2)
- CWC22 (CWC22 spliceosome associated protein)
- DLX1 (distal-less homeobox 1)
- DTNBP1 (dystrobrevin binding protein 1)
- DTX3L (deltex E3 ubiquitin ligase 3L)
- DUS4L (dihydrouridine synthase 4 like)
- FAXC (failed axon connections homolog, metaxin like GST domain containing)
- FIGN (fidgetin, microtubule severing factor)
- FST (follistatin)
- GEMIN6 (gem nuclear organelle associated protein 6)
- GEMIN8 (gem nuclear organelle associated protein 8)
- GLT8D1 (glycosyltransferase 8 domain containing 1)
- GPX8 (glutathione peroxidase 8 (putative))
- HOXB5 (homeobox B5)
- HOXB7 (homeobox B7)
- IFRD2 (interferon related developmental regulator 2)
- KCTD1 (potassium channel tetramerization domain containing 1)
- KLHDC8A (kelch domain containing 8A)
- LCTL (lactase like)
- MCPH1 (microcephalin 1)
- METTL18 (methyltransferase 18, RPL3 N3(tau)-histidine)
- METTL21A (methyltransferase 21A, HSPA lysine)
- MMACHC (metabolism of cobalamin associated C)
- MNDA (myeloid cell nuclear differentiation antigen)
- NDP (norrin cystine knot growth factor NDP)
- NIF3L1 (NGG1 interacting factor 3 like 1)
- NUAK1 (NUAK family kinase 1)
- PAXIP1 (PAX interacting protein 1)
- PDGFC (platelet derived growth factor C)
- PELO (pelota mRNA surveillance and ribosome rescue factor)
- PFN2 (profilin 2)
- PHETA2 (PH domain containing endocytic trafficking adaptor 2)
- PHF19 (PHD finger protein 19)
- PIGC (phosphatidylinositol glycan anchor biosynthesis class C)
- PLEKHA2 (pleckstrin homology domain containing A2)
- PLEKHA4 (pleckstrin homology domain containing A4)
- POMGNT2 (protein O-linked mannose N-acetylglucosaminyltransferase 2 (beta 1,4-))
- PSMG3 (proteasome assembly chaperone 3)
- PYHIN1 (pyrin and HIN domain family member 1)
- R3HCC1 (R3H domain and coiled-coil containing 1)
- RAB42 (RAB42, member RAS oncogene family)
- RARG (retinoic acid receptor gamma)
- RCC1L (RCC1 like)
- RHOBTB1 (Rho related BTB domain containing 1)
- RHOJ (ras homolog family member J)
- RMI2 (RecQ mediated genome instability 2)
- SENP7 (SUMO specific peptidase 7)
- SEPHS1 (selenophosphate synthetase 1)
- SH3BP1 (SH3 domain binding protein 1)
- SHFL (shiftless antiviral inhibitor of ribosomal frameshifting)
- SHISA5 (shisa family member 5)
- SHISAL1 (shisa like 1)
- SHROOM2 (shroom family member 2)
- SLC35B1 (solute carrier family 35 member B1)
- SLC43A3 (solute carrier family 43 member 3)
- SNAPC5 (small nuclear RNA activating complex polypeptide 5)
- SPC24 (SPC24 component of NDC80 kinetochore complex)
- SPEG (striated muscle enriched protein kinase)
- SUDS3 (SIN3A corepressor complex component SDS3)
- SUV39H1 (SUV39H1 histone lysine methyltransferase)
- TACO1 (translational activator of cytochrome c oxidase I)
- TBC1D22B (TBC1 domain family member 22B)
- TCOF1 (treacle ribosome biogenesis factor 1)
- TDRD3 (tudor domain containing 3)
- TGFBRAP1 (transforming growth factor beta receptor associated protein 1)
- TMEM154 (transmembrane protein 154)
- TMEM9 (transmembrane protein 9)
- TNS3 (tensin 3)
- TOX (thymocyte selection associated high mobility group box)
- TSEN15 (tRNA splicing endonuclease subunit 15)
- TTC32 (tetratricopeptide repeat domain 32)
- USP18 (ubiquitin specific peptidase 18)
- USP41P (ubiquitin specific peptidase 41, pseudogene)
- VARS2 (valyl-tRNA synthetase 2, mitochondrial)
- ZBTB38 (zinc finger and BTB domain containing 38)
- ZFP64 (ZFP64 zinc finger protein)
- ZNF532 (zinc finger protein 532)
- ZNF827 (zinc finger protein 827)

Gene set: PMC6872649-41419 2019 2120 MOESM8 ESM.xlsx-resistant Table Down 100-Gene Name
Study: PMC6872649
